Organism: Homo sapiens
Source: Enrichr library Rummagene kinases
Set type: gene sets mined from supplementary tables of open-access papers
Resource: https://rummagene.com/

Genes (392):
ANPEP, SYK, WASF3, PTPN11, TAB2, RASGRP1, C3, CDC42, PSMB3, RPS6KA2, CD81, PSMB5, STOM, PYGB, CEACAM7, CKAP4, PSMC3, PIK3C3, RAB7A, MYO10, BIRC3, DUSP6, NOS2, IRF3, MGST1,
BAIAP2, TOLLIP, HSPA8, CPNE1, MVP, SERPINB3, CASP9, VAPA, CASP4, SPTAN1, CALM1, DBNL, PNP, ATP6V1F, PSMB10, DDOST, CAP1, PRKCD, S100A7, GSTP1, TUBB4B, CYBB, CLEC12A, DSG1, CHUK,
NCKAP1, MAP2K6, NFKBIA, DNAJC5, MUC5B, WAS, ILF2, IMPDH1, PSME2, S100A7A, F2, HSPA1B, GAA, ITGB2, PSMD2, PSMA3, CHRNB4, C4A, MAPK10, MAPK8, CD4, ANXA2P2, CR2, STING1, NCSTN,
CD63, RPS6KA1, PSMA6, TRAF6, MAP3K14, VTN, ATP6V0D1, MAP2K7, GDI2, PSMD11, ACLY, ATP6V1A, FGA, IST1, SKP1, PSMD3, ITGAL, CD209, PSMA2, TUBB, RIPK2, AGA, CAB39, PGM1, CASP5,
PSMC1, ITGAM, UBR4, PPP2R1B, ITGAV, NME1-NME2, RAB6D, TRIM21, ATG12, CCT2, HRAS, HSPA1A, NME2P1, CR1L, IKBKE, BCL10, SLC2A5, SIGIRR, RAF1, PSME1, TXNDC5, TREM2, CYB5R3, PSMD13, MUC13,
ATF2, MAPK13, MUC16, MEF2C, CEACAM5, RPS27A, MNDA, PSAP, CTSV, PSMC4, EEF1A1P5, HSP90AA4P, MAPK11, NFKB2, ITPR3, PLA2G2A, KLRC4, ATP6V0E2, PTPRJ, TMBIM1, HSP90B2P, LIMK1, S100A11, MAP2K1, SERPINB1,
PSMC5, IDH1, CEACAM1, MAVS, IRAK1, LGALS3, HEXB, CMTM6, C5AR1, SLC27A2, HUWE1, PTAFR, HMOX2, DDX3X, C4B, APP, ENPP4, PLAUR, TMEM63A, HSP90AA1, CCT8, PSG9, PPP2R1A, NFKB1, PSG4,
NRAS, SERPINB4, SLC44A2, ATP6V1G1, JUP, PSMB6, CLEC5A, MUC1, GSN, DNM2, RAP2B, ABL1, SERPINA1, PSMB9, RPS6KA3, B2M, PSMA5, FTL, MAPK3, RAB6C, HSP90AB3P, KLRC2, HMGB1, MYO1C, NME2,
IKBKB, CD59, PPIA, VCL, PTGES2, IRAK3, DSP, MRE11, ROCK1, RELA, FOS, PSMD12, ATP6V0C, LRRFIP1, SNAP29, ECSIT, CTSL, RHOA, GRN, RAB5C, MBL2, GLA, IGF2R, RAB5B, UBC,
NLRP3, RAB18, TICAM1, PLCG2, XRCC6, GYG1, RAB10, CD55, HSP90B1, CLU, PIK3R4, PLAU, ATP6V0A1, NEU1, DYNC1H1, UBA3, RAB6A, C4B_2, COTL1, PLD3, PSMB7, TRIM56, IMPDH2, AP2A2, MAP3K7,
ERP44, CAPZA2, PSG6, PSG3, LAMTOR3, CDC50A, TOM1, DIAPH1, PSG1, IKBKG, PSMA1, CYFIP2, CFI, DDX41, ACTB, RAB14, CEACAM6, VCP, CD46, RAB3D, UBE2D3, ITPR1, LGMN, ISG15, UBA52,
BST2, PSMD1, DNM1, FGB, PKM, CPNE3, PTK2, POLR3A, PSG8, KRT1, VAV2, PSMA7, RAP1BL, ANXA2, FGR, ITPR2, ACAA1, PRDX4, RAC1, MAPKAPK3, CREG1, PGRMC1, RIGI, ACTR2, DOCK1,
FGG, PSG7, PLAC8, ANO6, ADAM10, PAK2, CTSG, C4BPA, ARHGAP9, COPB1, FPR1, NOD2, NOD1, DHX9, NLRX1, RPS6KA5, TMC6, HSP90AB1, CAT, DYNLL1, TLR2, CSNK2B, ATG7, PLD1, NF2,
SERPINB6, ABI1, ATP6V1D, MAPK7, DYNC1LI1, DGAT1, SOCS1, ATP6V1B2, ITGAX, APOB, ATP6AP2, GPI, SNAP23, TXK, CR1, CFB, NFATC2, UBB, NOS3, EEF1A1, TCIRG1, LYN, PRKDC, VAMP8, CCR2,
PYHIN1, CD300E, ITCH, PIGR, PROS1, ARPC3, MAP2K3, RAP1A, AP1M1, TRIM32, PTPN6, MYH9, KPNB1, CTSA, PAK3, ACTR3, CTNNB1, CYBA, MAPK14, PRKACA, C3AR1, STK10, PSMB2, KCNAB2, LAMP1,
PFKL, PLEKHO2, ATP6V0B, TBK1, CREBBP, C9, FCGR2A, RASGRP2, MAPKAPK2, CTSC, S100A7P3, NBEAL2, ALDOA, PAK1, CXCR1, RAP1B, PIN1

Gene set: PMC7657020-mmc5.xlsx-Innate immune-MAPK1 MAPK1
Study: PMC7657020
